Organism: Drosophila melanogaster
Source: Gene Ontology annotations
Aspect: molecular function
Evidence codes: EXP inferred from experiment; IBA biological aspect of ancestor; IDA direct assay; IEA electronic annotation; IMP mutant phenotype; ISM sequence model; ISS sequence or structural similarity; NAS non-traceable author statement; TAS traceable author statement

Genes annotated directly (30):
- alph (alphabet): enables, IDA PMID:16600208; IEA; IBA
- CanA-14F (Calcineurin A at 14F): enables, IEA; ISS PMID:1321058
- CanA1 (Calcineurin A1): enables, IEA; ISS; ISS PMID:1321058
- CG12078 (uncharacterized protein): enables, ISS; IBA
- CG12091 (uncharacterized protein): enables, IEA; ISS; IBA; ISM PMID:18039871
- CG15035 (uncharacterized protein): enables, IEA; ISS; IBA; ISM PMID:18039871
- CG3632 (uncharacterized protein): enables, ISS
- CG8584 (uncharacterized protein): enables, ISS; IBA
- Dd (Dullard): enables, IMP (has input Mad; part of negative regulation of BMP signaling pathway) PMID:27578171; IEA; ISS; IBA; 1 more
- fig (fos intronic gene): enables, IEA; ISS; IBA; ISM PMID:18039871
- flw (flapwing): enables, EXP PMID:18412953; IMP (has input Moe; has input Mer) PMID:22133918; TAS; IEA; 1 more
- hzg (herzog): enables, EXP PMID:31491385; IEA
- MKP-4 (MAPK Phosphatase 4): enables, EXP PMID:18456458; IEA
- Mkp3 (Mitogen-activated protein kinase phosphatase 3): enables, EXP PMID:11742539; EXP PMID:15033693; IEA
- Mppe (Metallophosphoesterase): enables, IDA PMID:21804530; IEA
- mts (microtubule star): enables, EXP PMID:32966759; EXP PMID:37995689; IMP PMID:9004035; IEA; 1 more
- Pgam5 (Phosphoglycerate mutase 5): enables, IDA (has input Ask1) PMID:19590015; IDA (has input Marf; part of positive regulation of mitochondrial fusion) PMID:37498743; IEA; IBA
- Phlpp (PH domain leucine-rich repeat protein phosphatase): enables, IDA PMID:15808505; IEA; IBA
- Pp1-13C (Protein phosphatase 1 at 13C): enables, IDA PMID:8383037; TAS; IEA; IBA
- Pp1-87B (Protein phosphatase 1 at 87B): enables, IDA PMID:10601641; EXP PMID:18412953; IMP PMID:8224813; TAS; 2 more
- Pp1-Y1 (Protein phosphatase 1, Y-linked 1): enables, IEA; ISS
- Pp1alpha-96A (Protein phosphatase 1alpha at 96A): enables, TAS; IEA; IBA; ISM PMID:2550221
- Pp2B-14D (Protein phosphatase 2B at 14D): enables, IEA; ISS PMID:1321058
- Pp4-19C (Protein phosphatase 19C): enables, IMP (has input smo; part of negative regulation of smoothened signaling pathway) PMID:19088085; IEA; IBA
- PpD3 (Protein phosphatase D3): enables, IEA; IBA; ISS PMID:1321058
- PpD6 (Protein phosphatase D6): enables, IEA; IBA; ISS PMID:1321058
- PpN58A (Protein phosphatase N at 58A): enables, IEA; IBA; ISS PMID:9765603
- PpV (Protein phosphatase V): enables, IEA; IBA; ISM PMID:8223492
- PpY-55A (Protein phosphatase Y at 55A): enables, IDA PMID:16631104; IDA PMID:8586649; IEA; IBA
- Pten (Phosphatase and tensin homolog): enables, IMP PMID:15808505; IEA

Genes annotated directly: enables, IEA; ISS; IBA (11):
Cdc14 CG10376 CG10417 CG7115 Nil Pgam5-2 Pp1-Y2 Pp2C1 PpD5 rdgC Ublcp1

Genes annotated directly: enables, IEA (9):
Pdp CG9801 CG34183 ssh Fcp1 CG10089 CG7378 PTPMT1 Ssu72

Genes annotated directly: enables, IEA; IBA (4):
- CG11597 (uncharacterized protein)
- Ppm1 (Ppm1)
- CG17598 (uncharacterized protein)
- CG17746 (uncharacterized protein)

Complexes and other annotated entities (3):
- TWS-protein phosphatase 2A complex: enables, NAS PMID:33836042
- WDB-protein phosphatase 2A complex: enables, NAS PMID:34297127
- WRD-protein phosphatase 2A complex: enables, NAS PMID:34929720

GO term: protein serine/threonine phosphatase activity
Catalysis of the reaction: protein serine phosphate + H2O = protein serine + phosphate, and protein threonine phosphate + H2O = protein threonine + phosphate.
Identifier: GO:0004722
Synonyms: serine/threonine specific protein phosphatase activity
Parent terms: is a phosphoprotein phosphatase activity
Child terms with annotated genes: calcium-dependent protein serine/threonine phosphatase activity (4); [pyruvate dehydrogenase (acetyl-transferring)]-phosphatase activity (1); RNA polymerase II CTD heptapeptide repeat phosphatase activity (5); myosin phosphatase activity (2)
